Organism: Caenorhabditis elegans
Source: WormBase phenotype annotations

Genes whose perturbation gives this phenotype (1):
- dog-1 (Helicase ATP-binding domain-containing protein): (allele) WBPaper00031945

Phenotype: G tract instability
Animals exhibit an increase in the rate of deletion events in mono-G or G-rich tracts within the genome compared to control.
Identifier: WBPhenotype:0001760
Parent terms: is a chromosome instability
